Dividing cell, Nose
Homo sapiens, CellMarker 2.0

Papers: Human Nasal Epithelial Cells Sustain Persistent SARS-CoV-2 Infection In Vitro, despite Eliciting a Prolonged Antiviral Response. mBio 2022 (PMID 35038898)
Tissue: Nose
Condition: normal

Marker genes (1):
- MKI67 (marker of proliferation Ki-67): experiment (PMID 35038898)
